Cysteines of Keap1 (KEAP1 Cysteines)
Therapeutic Target Database, clinical trial target

Gene: KEAP1
Synonyms: Kelch-like protein 19-Cysteines; Kelch-like ECH-associated protein 1-Cysteines; KLHL19-Cysteines; KIAA0132-Cysteines; INrf2-Cysteines; Cytosolic inhibitor of Nrf2-Cysteines
Function: Retains NFE2L2/NRF2 and may also retain BPTF in the cytosol. Targets PGAM5 for ubiquitination and degradation by the proteasome. Acts as a substrate adapter protein for the E3 ubiquitin ligase complex formed by CUL3 and RBX1 and targets NFE2L2/NRF2 for ubiquitination and degradation by the proteasome, thus resulting in the suppression of its transcriptional activity and the repression of antioxidant response element-mediated detoxifying enzyme gene expression.

Drugs by highest clinical status
Phase 2: CXA10
Patented: PMID28454500-Compound-8 (modulator); Pyrazino[2,1-a]isoquinolin derivative 4 (modulator); PMID28454500-Compound-36 (modulator); Chalcone derivative 4 (modulator); 2-hydroxybenzamide derivative 1 (modulator); Vinyl sulfone derivative 1 (modulator); Pyrazino[2,1-a]isoquinolin derivative 2 (modulator); Diterpenoid derivative 1 (modulator); PMID28454500-Compound-13 (modulator); PMID28454500-Compound-12 (modulator); Pyrazino[2,1-a]isoquinolin derivative 1 (modulator); PMID28454500-Compound-41 (modulator); Chalcone derivative 2 (modulator); PMID28454500-Compound-34 (modulator); PMID28454500-Compound-33 (modulator); Chalcone derivative 3 (modulator); PMID28454500-Compound-50 (modulator); PMID28454500-Compound-3 (modulator); Pyridyl compound 1 (modulator); PMID28454500-Compound-32 (modulator); PMID28454500-Compound-40 (modulator); PMID28454500-Compound-35 (modulator); PMID28454500-Compound-49 (modulator); PMID28454500-Compound-9 (modulator); Diterpenoid derivative 2 (modulator); PMID28454500-Compound-11 (modulator); PMID28454500-Compound-37 (modulator); Chalcone derivative 1 (modulator); Pyrazino[2,1-a]isoquinolin derivative 3 (modulator); 2-hydroxybenzamide derivative 2 (modulator); PMID28454500-Compound-10 (modulator); Trepenoid derivative 1 (modulator)
Preclinical: VCB101; VCB102
